Organism: Mus musculus
Source: DIANA-TarBase v9

Targets supported by HITS-CLIP (5):
Fam8a1, Mtmr3, Map3k14, Iffo2, Slc6a8

microRNA: rco-miR393
